GO term: seryl-tRNA aminoacylation
Species: Homo sapiens
Database: Gene Ontology annotations
Description: The process of coupling serine to seryl-tRNA, catalyzed by seryl-tRNA synthetase. The seryl-tRNA synthetase is a class-II synthetase. The activated amino acid is transferred to the 3'-OH group of a serine-accetping tRNA.
Identifier: GO:0006434
Parent terms: is a tRNA aminoacylation for protein translation
Child terms with annotated genes: mitochondrial seryl-tRNA aminoacylation (1)
Aspect: biological process
Evidence codes: IBA biological aspect of ancestor; IDA direct assay; IEA electronic annotation; IMP mutant phenotype; ISS sequence or structural similarity

Genes annotated directly (2):
- SARS1 (seryl-tRNA synthetase 1): involved in, IDA PMID:24095058; IMP PMID:28236339; IMP PMID:34570399; IDA PMID:36041817; 2 more
- SARS2 (seryl-tRNA synthetase 2, mitochondrial): involved in, IEA; ISS PMID:10764807
